regulation of postsynapse organization
Xenopus tropicalis, Gene Ontology annotations

Any process that modulates the physical form of a postsynapse.

Identifier: GO:0099175
Synonyms: regulation of postsynapse organisation; regulation of postsynapse structure
Parent terms: is a regulation of synapse organization
Regulates: regulates postsynapse organization
Child terms with annotated genes: regulation of dendritic spine morphogenesis (10); regulation of postsynapse assembly (2); regulation of postsynaptic density organization (2)
Aspect: biological process
Evidence codes: IBA biological aspect of ancestor; IEA electronic annotation

Genes annotated directly (1):
- vps35 (VPS35 retromer complex component): acts upstream of or within, IEA

Genes annotated directly: involved in, IBA (5):
abhd17a, abhd17b, abhd17c, arhgap22, tanc1

Further genes annotated to more specific terms (12):
- dbn1 (drebrin 1)
- caskin1 (CASK interacting protein 1)
- arhgap33 (Rho GTPase activating protein 33)
- srcin1 (SRC kinase signaling inhibitor 1)
- arhgap32 (Rho GTPase activating protein 32)
- tanc2 (tetratricopeptide repeat, ankyrin repeat and coiled-coil containing 2)
- arhgap44 (Rho GTPase activating protein 44)
- dbnl (drebrin like)
- LOC101734770 (mucin-2-like)
- lrrc4b (leucine rich repeat containing 4B)
- sipa1l1 (signal induced proliferation associated 1 like 1)
- lzts3 (leucine zipper, putative tumor suppressor family member 3)
